Organism: Homo sapiens
Source: miEAA, NPInter mature

microRNAs (1):
- hsa-miR-106a-3p

microRNA set: Z83851.3
